# positive regulation of mitotic nuclear division (GO:0045840)

Organism: Caenorhabditis elegans
Source: WormEnrichr library Coexpression Predicted GO Biological Process 2018
Set type: genes predicted for the term from their co-expression with genes already linked to it

Genes (200):
ama-1 ani-1 apc-1 apc-17 apr-1 arid-1 aspm-1 athp-2 atl-1 atm-1 bmk-1 cand-1 capg-1 cbp-1 ccar-1 cdh-4 cdk-2 chc-1 clk-2 cmtr-1 cnt-2 cogc-1 cpsf-1 cul-3 cyh-1
cyk-4 dcr-1 depd-5 dhc-1 dhhc-8 dna-2 dog-1 dpy-28 ect-2 eel-1 efa-6 egl-27 egl-45 ego-1 emb-5 evl-14 fcd-2 fzr-1 gap-3 gcn-2 gex-3 gld-4 glo-2 glp-1 gpa-16
hcp-1 hcp-2 hcp-4 hcp-6 hecd-1 him-1 him-6 hmp-2 hpo-11 hrde-1 htp-3 icp-1 imb-3 ints-1 isw-1 jmjd-1.2 K12D12.5 kin-4 klp-18 klp-19 lat-1 lem-2 let-363 let-418 let-502
let-526 let-711 let-765 lex-1 lin-13 lin-36 lin-38 lin-5 lpd-3 luc-7L3 M04F3.5 math-33 mcd-1 mel-11 mel-28 mep-1 mes-3 mes-4 met-2 mrck-1 msh-6 mut-7 nfi-1 nhl-2 nmy-2
nos-3 npp-10 npp-14 npp-21 npp-3 npp-6 npp-7 npp-8 par-3 par-4 parg-1 pfs-2 phf-10 pigw-1 pold-1 pole-1 polq-1 pqe-1 prp-8 psme-4 R06F6.8 rga-3 rga-4 rgr-1 rha-1
rict-1 rin-1 rrf-3 rsa-2 rtel-1 sam-10 scc-1 scc-2 scc-3 sec-16A.1 sel-2 sep-1 set-16 set-2 set-26 set-9 sfa-1 sftb-1 sin-3 sinh-1 sma-1 smc-4 smgl-1 smgl-2 snf-6
snrp-200 soap-1 spd-1 spd-5 spr-5 spt-5 src-1 srgp-1 ssl-1 sur-2 taf-1 taf-2 taf-6.2 tam-1 tat-3 tbc-9 tbcd-1 tbck-1 tftc-1 thoc-1 thoc-2 tim-1 tlk-1 toe-1 top-2
top-3B tra-2 trr-1 uba-2 ubr-1 ubr-5 unc-34 unc-40 unc-71 vab-1 vbh-1 vps-11 vps-15 vps-18 vps-50 wnk-1 wrn-1 wve-1 xpc-1 xpd-1 xpo-1 Y57A10A.31 znfx-1 zyg-8 zyg-9
